carbamoyl phosphate synthetase I deficiency disease
Homo sapiens, Rat Genome Database disease ontology annotations

A urea cycle disorder that involves accumulation of ammonia in the blood.

Identifier: DOID:9280
Synonyms: Carbamoyl Phosphate Synthase (Ammonia) Deficiency Disease; carbamoyl phosphate synthase 1 deficiency; carbamoyl phosphate synthase 1 deficiency disease; Carbamoyl Phosphate Synthase 1 Deficiency Disease (Ornithine Carbamoyl Phosphate Deficiency); CARBAMOYL-PHOSPHATE SYNTHASE I DEFICIENCY; Carbamoyl-Phosphate Synthase I Deficiency Disease (Ornithine Carbamoyl Phosphate Deficiency)
Parent terms: is a autosomal recessive disease; is a mitochondrial metabolism disease; is a urea cycle disorder
Evidence codes: EXP inferred from experiment; IAGP association of genotype and phenotype; ISS sequence or structural similarity

Genes annotated directly (2):
- ABCA3 (ATP binding cassette subfamily A member 3): IAGP from ClinVar PMID:24871971
- CPS1 (carbamoyl-phosphate synthase 1): EXP from CTD PMID:17310273; IAGP from ClinVar; IAGP from OMIM; 34 more
